Localized epidermolysis bullosa simplex ORPHA:79400
Homo sapiens, Enrichr library Orphanet Augmented 2021

Set type: genes associated with a disease
Resource: http://www.orphadata.org/

Genes (100):
- ALDH3B2 (aldehyde dehydrogenase 3 family member B2)
- SPRR2E (small proline rich protein 2E)
- RNASE7 (ribonuclease A family member 7)
- KLK9 (kallikrein related peptidase 9)
- KRTDAP (keratinocyte differentiation associated protein)
- KRT75 (keratin 75)
- KLK7 (kallikrein related peptidase 7)
- PNLIPRP3 (pancreatic lipase related protein 3)
- SPRR2A (small proline rich protein 2A)
- KLK8 (kallikrein related peptidase 8)
- KRT6B (keratin 6B)
- KRT16P6 (keratin 16 pseudogene 6)
- FOXN1 (forkhead box N1)
- CALML5 (calmodulin like 5)
- CRCT1 (cysteine rich C-terminal 1)
- DSC3 (desmocollin 3)
- TP63 (tumor protein p63)
- TNS4 (tensin 4)
- SPRR1B (small proline rich protein 1B)
- SPRR2G (small proline rich protein 2G)
- S100A7 (S100 calcium binding protein A7)
- SPRR2D (small proline rich protein 2D)
- FAM25A (family with sequence similarity 25 member A)
- DSG1 (desmoglein 1)
- KRT9 (keratin 9)
- KRT16P3 (keratin 16 pseudogene 3)
- SPRR1A (small proline rich protein 1A)
- IL20RB (interleukin 20 receptor subunit beta)
- TACSTD2 (tumor associated calcium signal transducer 2)
- TP53AIP1 (tumor protein p53 regulated apoptosis inducing protein 1)
- CLCA2 (chloride channel accessory 2)
- PKP1 (plakophilin 1)
- S100A14 (S100 calcium binding protein A14)
- SBSN (suprabasin)
- KRT16P5 (keratin 16 pseudogene 5)
- KLK5 (kallikrein related peptidase 5)
- GJB3 (gap junction protein beta 3)
- GPR87 (G protein-coupled receptor 87)
- ATP5MC1P6 (ATP synthase membrane subunit c locus 1 pseudogene 6)
- ADGRF4 (adhesion G protein-coupled receptor F4)
- SERPINB13 (serpin family B member 13)
- CALML3 (calmodulin like 3)
- KRT6A (keratin 6A)
- RPTN (repetin)
- ZNF750 (zinc finger protein 750)
- SERPINB3 (serpin family B member 3)
- KRT16 (keratin 16)
- IGFL1 (IGF like family member 1)
- KRT78 (keratin 78)
- COL17A1 (collagen type XVII alpha 1 chain)
- KRT17 (keratin 17)
- PGLYRP3 (peptidoglycan recognition protein 3)
- KRT14 (keratin 14)
- IVL (involucrin)
- ANXA8L1 (annexin A8 like 1)
- GJB4 (gap junction protein beta 4)
- SERPINB5 (serpin family B member 5)
- SLURP1 (secreted LY6/PLAUR domain containing 1)
- DUOXA1 (dual oxidase maturation factor 1)
- LGALS7 (galectin 7)
- LIPK (lipase family member K)
- LCE1C (late cornified envelope 1C)
- SFN (stratifin)
- SPRR4 (small proline rich protein 4)
- S100A2 (S100 calcium binding protein A2)
- KRT4 (keratin 4)
- GSDMC (gasdermin C)
- NECTIN4 (nectin cell adhesion molecule 4)
- GJB5 (gap junction protein beta 5)
- CAPNS2 (calpain small subunit 2)
- IL36RN (interleukin 36 receptor antagonist)
- SPRR3 (small proline rich protein 3)
- FGFBP1 (fibroblast growth factor binding protein 1)
- WFDC5 (WAP four-disulfide core domain 5)
- SLC10A6 (solute carrier family 10 member 6)
- LCE3D (late cornified envelope 3D)
- SYT8 (synaptotagmin 8)
- SERPINB4 (serpin family B member 4)
- TRIM29 (tripartite motif containing 29)
- PGLYRP4 (peptidoglycan recognition protein 4)
- CERS3 (ceramide synthase 3)
- ANXA8 (annexin A8)
- KRT15 (keratin 15)
- LAMC2 (laminin subunit gamma 2)
- SDR16C5 (short chain dehydrogenase/reductase family 16C member 5)
- CWH43 (cell wall biogenesis 43 C-terminal homolog)
- KPRP (keratinocyte proline rich protein)
- RAET1L (retinoic acid early transcript 1L)
- KRT6C (keratin 6C)
- LY6D (lymphocyte antigen 6 family member D)
- SCEL (sciellin)
- LCE3E (late cornified envelope 3E)
- KRT13 (keratin 13)
- FAT2 (FAT atypical cadherin 2)
- KRT16P4 (keratin 16 pseudogene 4)
- LGALS7B (galectin 7B)
- SERPINB12 (serpin family B member 12)
- DSG3 (desmoglein 3)
- KRT5 (keratin 5)
- CDSN (corneodesmosin)
